cytosolic ribosome assembly
Mus musculus, Gene Ontology annotations

The aggregation, arrangement and bonding together of the large and small ribosomal subunits into a functional cytosolic ribosome. Distinct stages of this process take place first in the nucleolus, then in the nucleus and finally in the cytosol.

Identifier: GO:0042256
Synonyms: mature ribosome assembly
Parent terms: is a ribosome assembly
Child terms with annotated genes: 90S preribosome assembly (1); cytosolic small ribosomal subunit assembly (3)
Aspect: biological process
Evidence codes: IBA biological aspect of ancestor; IEA electronic annotation; IMP mutant phenotype; ISO sequence orthology; ISS sequence or structural similarity

Genes annotated directly (6):
- Zfp574 (zinc finger protein 574): involved in, ISS; IEA; ISO
- C1qbp (complement component 1, q subcomponent binding protein): involved in, IMP PMID:22904065; ISO
- Efl1 (elongation factor like GTPase 1): involved in, ISS; IBA; IEA; ISO
- Ddx3x (DEAD box helicase 3, X-linked): involved in, ISS; ISO
- Sbds (SBDS ribosome maturation factor): involved in, IEA; ISS; ISO
- Eif6 (eukaryotic translation initiation factor 6): involved in, IEA; ISS; ISO

Further genes annotated to more specific terms (4):
- Abt1 (activator of basal transcription 1)
- Prkdc (protein kinase, DNA activated, catalytic polypeptide)
- Rpl38 (ribosomal protein L38)
- Xrcc5 (X-ray repair complementing 5)
